ZNF836 (zinc finger protein 836)
Homo sapiens, ChEA3 tissue library, endocrine glands

Content: genes co-expressed with the factor in samples of this tissue

Co-expressed genes (300):
OSCP1, RP11-79P5.10, ZRANB3, HOXA5, MOG, ZNF546, RPL21P122, NNAT, AL161905.1, RPL13AP5, RPS2P32, CEP41, RPL34P18, SV2B, SH2D7, RP11-507E23.1, GOLGA2P9, HMGB1P4, BRI3BPP1, RP11-296A18.5, LA16C-60G3.7, EPS15P1, RPL26P30, RP11-420K14.6, RP11-146N23.1,
FATE1, EIF4A2P4, AL135787.1, MTND2P29, RP11-494K3.2, RP11-404G16.2, RP11-210H10__A.1, AC018865.5, RP11-439L8.2, MED15P7, AC073869.2, GAPDHP75, MED15P1, OR4A46P, RP11-685B14.1, RP1-172I22.1, ST13P13, RP11-569G9.7, GS1-388B5.1, RP11-597A11.3, ARRDC5, TUBB8P8, MTND2P21, RPL29P3, HMGN1P38,
BPIFA1, RPL23AP81, AKR1B1P1, COX6B1P4, COX7A2P1, AC083873.4, RP11-863K10.4, NLRP8, CTD-2620I22.2, CTC-428G20.1, RP11-371E8.4, ST13P5, GOLGA8G, POTEJ, SPATA33, UXT, SUPT3H, AC004987.9, FRG1CP, KCNH6, ANKS4B, NCOR1P1, RP11-144C15.2, RP11-229P13.27, NUTM2G,
AC091493.1, ST13P19, NANOGNB, COX20P1, RP1-181J22.1, PTMAP4, EEF1A1P15, HSPA8P5, PIERCE2, RPL37P6, RP11-20O24.1, RP11-76E16.2, ENAM, PRAMEF19, ACSBG1, BLACE, RP11-12A2.1, AIFM3, SNX5P1, RGS13, RP11-136I13.1, LENG9, ACTG1P12, RPL13AP2, RP11-114G11.3,
MMAB, RPL7AP66, RP13-444K19.1, LRG1, RP11-330L19.1, PRDM6, RP11-30B1.1, AC074141.3, ZNF226, ATP6V0D2, PRDX1P1, CTB-47B8.1, RAX2, RP11-266L9.6, ARHGAP26, EEF1A1P36, OSGIN1, FYRD1, RPS4XP7, RP11-728K20.1, IL12RB1, RP3-423B22.5, FTLP6, AC005176.2, NPM1P37,
C11orf65, RP11-36C20.1, RP11-467L13.5, RP1-274L7.4, CTD-2643K12.1, RP4-778K6.1, CCL15-CCL14, OLFML1, RP11-204C16.4, TUBBP9, TVP23C, GOLGA8S, MTATP8P2, HRH4, ZSWIM1, EEF1B2P6, RPL5P1, C9orf152, CIB2, AARD, RPL7P19, RP11-15G8.1, CASP9, CDADC1, VCF2,
EEF1B2P1, CHCHD2P5, SMUG1, SGTB, RPL26P19, FGF9, SIRT3, NEIL3, RPSAP14, ANKRD19P, KLRC4-KLRK1, RP11-119H12.1, METTL17, OPRM1, EVPLL, LSMEM2, UBE2SP2, PDK1, SNTG1, USP32P2, RP11-831H9.11, AC009961.2, FTLP14, RAD1, TMEM140,
SLC9B1, RP11-447H19.3, PEX39, RPL7P32, PTGIR, RPUSD3, TUBE1, OR11K1P, CIMIP2B, CNEP1R1, MS4A2, CRADD, MUC4, PCDHB11, RPS7P14, MIEF1, ZNF490, RPS2P7, LRRC37A9P, CCDC38, ACOT1, HIGD2A, STAG3L2, MOGAT3, PLK5,
CTSV, RP11-365F18.3, FTLP1, MRPL1, RPS4XP5, RP13-130D24.1, RPL21P32, CRYZL1, CASP14, CTNND2, RP11-474G23.1, RPS4XP8, CCDC163, BTF3L4P2, POU6F2, TOR2A, SAXO5, MAEL, MRPS7, RP11-435F17.1, CCDC158, RPL26L1, MPC2, ZNF487, BNIP3P28,
FRG1BP, OLA1P2, ZBTB8A, IPPK, RPS16P9, BTF3P2, PRELID1P1, CASP2, CPN2, TXNDC17, RPL7P1, AC073264.10, GALT, POTEH, TNFSF14, STX16-NPEPL1, PRR16, HOXA6, SDS, FTLP2, SLC51A, CHCHD2, CCDC27, NPAP1P3, AK9,
RPSAP9, ECI2, TPH1, RP11-16F15.2, CTA-963H5.5, UTF1, MS4A10, BORCS7-ASMT, C3orf86P, METTL5, ISY1, RP11-253E3.1, YWHAZP2, RP1-34L19.1, GOLGA6L5P, ZNF662, FAAP24, MOCOS, XXBAC-BPG246D15.9, SOX6, SENP7, TIMM13, DPY30, GABRA1, P2RY11,
RP11-162P23.2, C17orf67, CALN1, PLD5, MTIF3, HSPE1-MOB4, KIAA2012, BCRP2, AC000089.3, ATP13A5, RPS6P25, NEURL1, RPL23AP48, SWSAP1, SPATA24, STK31, WIPF3, AC008132.13, ATP8B3, RPS7P1, PPP5D1P, MPHOSPH6, MOBP, CYP1A2, LRRC37A7P
